Organism: Canis lupus familiaris
Source: Gene Ontology annotations
Aspect: biological process
Evidence codes: IBA biological aspect of ancestor; IEA electronic annotation

Genes annotated directly (1):
- BCAT2 (branched chain amino acid transaminase 2): involved in, IBA

Genes annotated directly: involved in, IEA (4):
- HSD17B10 (hydroxysteroid 17-beta dehydrogenase 10)
- ACADSB (acyl-CoA dehydrogenase short/branched chain)
- DBT (dihydrolipoamide branched chain transacylase E2)
- ACAT1 (acetyl-CoA acetyltransferase 1)

GO term: L-isoleucine catabolic process
The chemical reactions and pathways resulting in the breakdown of L-isoleucine.
Identifier: GO:0006550
Synonyms: isoleucine breakdown; isoleucine catabolism; isoleucine degradation
Parent terms: is a branched-chain amino acid catabolic process; is a proteinogenic amino acid catabolic process
